Organism: Gallus gallus
Source: Gene Ontology annotations
Aspect: biological process
Evidence codes: IEA electronic annotation

Genes annotated directly: involved in, IEA (7):
PTGFR VPS4B ESR2 CD36 ABCG1 PLAT PTGER4

Further genes annotated to more specific terms (274):
ZNF703, LOC419276, PDCD4, LCOR, NEUROD1, NKX3-1, STRA8, BCO1, YAP1, CD200, NR1H4, SNW1, LOC430746, PTAFR, NFKBIZ, PDK4, TNIP1, SOX9, CYP19A1, BGLAP, ANKRD1, ALB, NOS2, TIE1, TGFBR2,
TGFB3, FES, POU4F1, ZC3H12A, VTG2, TREM2, YWHAH, ACOD1, NFKBIB, PMVK, IL18, MGST1, LY96, SHH, C1orf116, STAT3, A0A8V0XK43, RBP4, PDE3A, SPINK7, FOXO1, TLR4, IL8L2, LOC419080, LOC107049761,
PGR, WBP2, VPS54, AR, TBX5, ADCY5, KLF9, ATM, GOT1, RPS6KA3, SPP1, JUN, RET, AHR1A, BRINP2, CALCR, PAF1, MAPKAPK3, GPLD1, TWF2, KDM3A, RXRG, ACOD1L, SMO, FFAR2L7,
KDM4C, SMAD6, ESR1, HNRNPA0, GFI1, CD14, ACER2, E2F1, NEDD4, LOC107049066, TBX2, AKAP8, CACTIN, BIRC8, ADAM9, OR51M1, MAPKAPK2, HSPA2, LRP6, NOS1, FOXA1, ISL2, NQO1, MED1, CHMP5,
ABCA1, CASP7, TIRAP, HMGB2, ANXA1, CDC73, NRIP1, PPARGC1B, ARID5A, LOC112531260, PCASP1, LOC107051813, WNT7B, IL10, CTSH, ESRRB, IL12A, ALDH1A2, HNRNPU, ZP3, URI1, ABCB1, INSIG2, CFTR, APOA4,
AQP1, LOC107055388, TESC, PTCH1, LOC121107853, VTG3, RELA, GHRHR, BPIFB2, EPHA3, NR3C1, TF, DGAT2, CRHBP, GR42L6, SFRP1, TAB2, CYP24A1, PIM1, ESRRG, REST, NR1D1, NCOA3, NFE2L1, STK39,
JUND, RARB, SLC2A1, ADCY6, PITX2, PARK7, TGFB2, ADCY3, NFKB1, A0A8V0XN90, PAQR7, A0A8V0YNK0, ATP1A1, GCH1, A0A8V1ANK8, TNFRSF11A, BRINP1, WNK4, EXFABP, RARA, ZFP36L2, GATA6, SHPK, CXCL13, IL1B,
SLC12A3, ABCA2, SRC, SRR, DDX17, TNIP3, VTG1, SLIT3, HTRA2, DGKQ, MYOG, RAC1, HSP90AA1, FOXP1, GLDC, INSIG1, CD180, FAM107A, FAM210B, ZDHHC7, SOX30, DAB2IP, TNFAIP3, FBXO3, IL8L1,
STAP1, NR4A1, GPR155, NR1H3, GNAI1, PTK7, ACACA, GATA4, POU4F2, UBR5, TFPI, JAK2, A0A8V0ZGA5, CTR9, ALAS1, ZMIZ1, AQP3, DDX5, OSR1, NOCT, SCARB1, PID1, ALPL, CXCL13L3, MYOD1,
TFAP4, PAQR8, PPARA, ASCL1, SOCS2, ADAM17, PTK2B, IRAK2, TNIP2, EGFR, A0A8V0ZYL9, SBNO2, RAMP3, OSBPL7, GPER1, VDR, VIM, ABHD2, PCK1, UBE3A, PCK2, SSTR5, HSD17B2, OVALX, KCNK10,
SLC5A5, MT4, PTGER2, RWDD1, CTNNB1, SLIT2, A0A8V0X7S8, TRAF6, ABL2, RXRA, TMF1, HNF4beta, FER, LHX1, A0A8V0XAB0, LOC112531231, SPINK5, CEBPB, TRIP4, PPM1E, S100A14, TRIB1, BRINP3, OVAL

GO term: response to lipid
Any process that results in a change in state or activity of a cell or an organism (in terms of movement, secretion, enzyme production, gene expression, etc.) as a result of a lipid stimulus.
Identifier: GO:0033993
Parent terms: is a response to chemical
Child terms with annotated genes: response to lipid hydroperoxide (2); response to estradiol (23); response to lipopolysaccharide (83); response to retinoic acid (41); response to vitamin A (2); response to vitamin D (9); response to testosterone (4); response to triglyceride (1); response to prostaglandin (6); response to sterol (12); response to steroid hormone (85); response to fatty acid (21); cellular response to lipid (184); response to bile acid (5); response to forskolin (7); response to phorbol 13-acetate 12-myristate (1)
